# G-quadruplex DNA binding

Organism: Macaca mulatta
Source: Gene Ontology annotations
Aspect: molecular function
Evidence codes: IBA biological aspect of ancestor; IEA electronic annotation

Binding to G-quadruplex DNA structures, in which groups of four guanines adopt a flat, cyclic Hoogsteen hydrogen-bonding arrangement known as a guanine tetrad. The stacking of guanine tetrads results in G-quadruplex DNA structures. G-quadruplex DNA can form under physiological conditions from some G-rich sequences, such as those found in telomeres, immunoglobulin switch regions, gene promoters, fragile X repeats, and the dimerization domain in the human immunodeficiency virus (HIV) genome.

Genes annotated directly (2):
- DHX36 (DEAH-box helicase 36): enables, IBA; IEA
- RAD50 (RAD50 double strand break repair protein): enables, IBA

Genes annotated directly: enables, IEA (6):
- BLM (BLM RecQ like helicase)
- CNBP (CCHC-type zinc finger nucleic acid binding protein)
- DDX11 (DEAD/H-box helicase 11)
- LONP1 (lon peptidase 1, mitochondrial)
- PIF1 (PIF1 5'-to-3' DNA helicase)
- WRN (WRN RecQ like helicase)

Identifier: GO:0051880
Synonyms: G quadruplex DNA binding; G quartet DNA binding; G-DNA binding; G-quartet DNA binding; quadruplex DNA binding; tetraplex DNA binding
Parent terms: is a DNA binding
Child terms with annotated genes: telomeric G-quadruplex DNA binding (2)
